adrenal cortical adenoma
Drosophila melanogaster, Alliance of Genome Resources disease annotations

An adrenal adenoma that is a benign tumor of the adrenal cortex.

Identifier: DOID:0050891
Synonyms: adrenal cortical adenomas; adrenocortical adenoma; adrenocortical adenomas; Conn's disease; Conn Adenoma; Conn adenomas
Parent terms: is a adrenal adenoma; is a Adrenal Cortex Neoplasms
Evidence codes: IEA electronic annotation

Associated genes (3):
- CG12069 (uncharacterized protein): implicated via orthology, IEA based on PRKACA (Hsa)
- Pka-C1 (Protein kinase, cAMP-dependent, catalytic subunit 1): implicated via orthology, IEA based on PRKACA (Hsa)
- Pka-C2 (Protein kinase, cAMP-dependent, catalytic subunit 2): implicated via orthology, IEA based on PRKACA (Hsa)
